# TBX4 (T-box transcription factor 4)

Organism: Homo sapiens
Source: ChEA3 tissue library, other lower GI
Content: genes co-expressed with the factor in samples of this tissue

Co-expressed genes (300):
RP3-407E4.2, LGSN, RP3-407E4.3, AMACR, TRIM71, RPS23P8, ST6GAL1, NXPE1, NOL4, HAVCR1, KRT8P21, CYP2W1, RP3-422G23.4, ANGPTL3, ANXA3, ERHP1, CTD-2287O16.1, SYTL2, RPL7P1, CHST13, RP1-241P17.4, SATB2, RIMS4, ADGRA1, OR52K3P,
GPC3, PADI2, ARID3A, CPA6, AHSP, AC090498.1, MTND2P5, KIF5C, SHISA7, AKAP7, TCEA1P1, PDE3B, AGT, GALNT5, CYP3A7, STMN4, ALB, SNRPEP2, RP11-84C10.1, SPTA1, NEUROD1, CELF3, PTGDR, UPK3A, KRT8P11,
HPN, NIPAL1, EEF1A2, PPY, IGF2, UGT3A2, ADD2, SCGN, CTD-2377D24.2, TIMD4, THRB, ITIH2, NGB, ADCY8, MAMDC4, MUC17, PLCE1, VSTM2A, PAX4, TPH1, ATP2A3, KCNJ12, VWA2, TAFA1, TAGLN3,
FGFR3, RARRES1, NXPE2, SPRY4, NTRK2, BMP3, C3orf22, DCHS2, SERPINA7, RP11-343B22.2, VSTM2B, ELAVL4, MTSS1, RPL31P28, HIC2, WSCD2, RP11-570P14.1, SYT13, OR52K1, RP11-815N9.2, DKK2, RP11-138C24.2, RP11-693J15.3, CPE, ATP8A1,
ITM2C, TSPAN6, ELAVL3, PPP1R3B, ETV1, GCG, PKIA, RP11-1084J3.3, COL22A1, MYT1, SPOCK3, OR51R1P, CUBN, ARFGEF3, SORL1, ANKRD30BP1, C6, FOXA1, EPHA4, RIT2, NOS1, MYLKP1, TFEB, CLU, CTSL3P,
PDE4DIPP1, LRATD1, CACNG4, RSPO4, STMN2, AC004987.9, CPN1, CTSLP8, PDE3A, SCN3B, POF1B, WIPF3, PLPPR1, APLP2, HOXC10, LGI2, MYL4, HEPACAM2, ALDH5A1, GOLGA8T, PHOX2A, AP000350.10, IL40, BMP2K, HAND1,
OR52K2, GPR20, SLCO1B1, IGSF1, RET, EGF, SLC18A1, RBBP4P5, RAB6B, NEUROD6, ACTC1, ANKS1A, COL2A1, SUMO2P6, LY6H, POU3F4, DPP10, GYPA, RIMS3, OR52Y1P, HEMGN, ATP1A3, KIF1A, RP11-513O17.1, MYBPHL,
IGHV3-33-2, RP11-452D12.1, GRIK4, NPY, PNMA3, CLCN1, ENC1, PALD1, CNNM4, PRSS46P, AC104389.1, PCDHB8, HBBP1, ADRA2B, SSTR5, NLRP14, BAMBI, PLAGL2, ARHGAP36, PPIAP22, FMO1, PTPRN2, CLDN19, C2orf72, TMEM52,
PRR5L, NEU1, AGFG2, GPR119, ERBB3, FGF19, HIF3A, CH17-262O2.1, TUBB2B, KIT, P2RY6, MYH8, CRYBA2, FOXP4, CAV3, RP11-93O17.1, MYO3A, MRPS21P1, MYH13, C19orf84, CACNG5, DCX, HMX2, MYOM3, VAV3,
SPTBN1, HJV, RP11-760D2.10, PHOX2B, RP11-642E20.3, TNFRSF11B, EEF1A1P11, NKX3-2, HLA-DQA2, CHGA, TTR, PROM1, IGF2BP1, OR52P2P, TPSG1, NOL4L, BCAS1, KRT8P8, CPLX2, IGFALS, SKAP2, SLC19A3, COL27A1, RTN1, GDNF,
GCNT1, PHB1P16, AC006022.4, CACNA2D2, MYH3, MYL1, ISCA1P3, RP11-747H12.3, RHAG, ZNF827, GLP2R, FRMD1, PLAGL1, ATP8B1, RP11-172C16.5, VGLL2, GAP43, MUC12, PDE4C, PLEKHA6, RGN, KLHL41, MYF5, GAGE12F, GAGE12G,
KCTD12, C1QL2, SLC17A5, NET1, ACTL6B, IGLV3-16, PRKAR2B, FDPSP2, BCHE, ACTA1, SLC17A2, HOXC12, SLN, PEG10, RPL9P28, PLVAP, TNNT3, CNTNAP5, ATP9A, ADGRG1, SLC27A2, P2RX1, NCAM1, ERLIN2, GHR
